Organism: Homo sapiens
Source: Gene Ontology annotations
Aspect: biological process
Evidence codes: IBA biological aspect of ancestor; IDA direct assay; IEA electronic annotation; NAS non-traceable author statement

Genes annotated directly (8):
- ABHD12 (abhydrolase domain containing 12, lysophospholipase): involved in, IDA PMID:30237167; IEA
- ANGPTL3 (angiopoietin like 3): involved in, IDA PMID:17110602; IBA
- APOA2 (apolipoprotein A2): involved in, IDA PMID:14967812
- ENPP2 (ectonucleotide pyrophosphatase/phosphodiesterase 2): involved in, IDA PMID:15280042; IDA PMID:26371182
- LIPG (lipase G, endothelial type): involved in, NAS PMID:19136670
- PLD1 (phospholipase D1): involved in, IBA
- PLD2 (phospholipase D2): involved in, IBA
- PNLIPRP2 (pancreatic lipase related protein 2 (gene/pseudogene)): involved in, IDA PMID:18702514; IBA

Genes annotated directly: involved in, IEA (9):
PLA2G4C, PLA2G4E, PLA2G4D, PLCG1, PLA2G4A, PLCG2, ABHD6, PLA2G4B, PLA2G4F

Further genes annotated to more specific terms (33):
ABHD12B, ABHD16A, ABHD16B, ASAH1, ENPP6, GDE1, GDPD1, GDPD3, GPCPD1, INPP5F, LIPC, PAFAH1B1, PAFAH1B2, PAFAH1B3, PLA2G10, PLA2G15, PLA2G5, PLA2G6, PLA2G7, PLB1, PLCB1, PLPP6, PNPLA6, PNPLA7, PNPLA8,
PRDX6, PSAP, SMPD1, SMPD2, SMPD3, SMPD4, SMPDL3B, SYNJ1

GO term: phospholipid catabolic process
The chemical reactions and pathways resulting in the breakdown of phospholipids, any lipid containing phosphoric acid as a mono- or diester.
Identifier: GO:0009395
Synonyms: phospholipid breakdown; phospholipid catabolism; phospholipid degradation
Parent terms: is a phospholipid metabolic process; is a lipid catabolic process; is a organophosphate catabolic process
Child terms with annotated genes: sphingomyelin catabolic process (7); farnesyl diphosphate catabolic process (1); glycerophospholipid catabolic process (35); geranylgeranyl diphosphate catabolic process (1)
